# regulation of DNA strand elongation (GO:0060382)

Organism: Homo sapiens
Source: miEAA, GO Annotations indirect mature

microRNAs (423):
hsa-miR-30c-1-3p, hsa-miR-3065-3p, hsa-miR-5682, hsa-miR-370-3p, hsa-miR-543, hsa-miR-7161-5p, hsa-miR-586, hsa-miR-5693, hsa-miR-520e-3p, hsa-miR-378f, hsa-miR-3074-5p, hsa-miR-34a-5p, hsa-miR-548ac, hsa-miR-1273h-5p, hsa-miR-6799-5p, hsa-miR-3155a, hsa-miR-5696, hsa-miR-4722-3p, hsa-miR-302d-3p, hsa-miR-1206, hsa-miR-8066, hsa-miR-5591-5p, hsa-miR-3155b, hsa-miR-4647, hsa-miR-141-5p,
hsa-miR-181a-5p, hsa-miR-6790-5p, hsa-miR-877-5p, hsa-miR-136-5p, hsa-miR-4660, hsa-miR-454-3p, hsa-miR-6506-5p, hsa-miR-219a-1-3p, hsa-miR-4775, hsa-miR-101-3p, hsa-miR-585-5p, hsa-miR-302a-3p, hsa-miR-378e, hsa-miR-6780a-5p, hsa-miR-183-5p, hsa-miR-6889-5p, hsa-miR-129-5p, hsa-miR-297, hsa-miR-92a-3p, hsa-miR-3689b-3p, hsa-miR-2681-5p, hsa-miR-3665, hsa-miR-301a-3p, hsa-miR-6779-5p, hsa-miR-378b,
hsa-miR-3613-5p, hsa-miR-3122, hsa-miR-582-3p, hsa-miR-1247-3p, hsa-miR-3679-3p, hsa-miR-6883-3p, hsa-miR-455-3p, hsa-miR-7978, hsa-miR-301b-3p, hsa-miR-924, hsa-miR-6787-3p, hsa-miR-4511, hsa-miR-1301-3p, hsa-miR-193b-3p, hsa-miR-491-3p, hsa-miR-6512-5p, hsa-miR-6090, hsa-miR-107, hsa-miR-511-5p, hsa-miR-4643, hsa-miR-6893-3p, hsa-miR-1304-3p, hsa-miR-6871-5p, hsa-miR-93-5p, hsa-miR-505-5p,
hsa-miR-181d-5p, hsa-miR-7106-5p, hsa-miR-3944-5p, hsa-miR-6764-3p, hsa-miR-9500, hsa-miR-215-5p, hsa-miR-335-5p, hsa-miR-1976, hsa-miR-34c-5p, hsa-miR-548u, hsa-miR-888-3p, hsa-miR-4781-3p, hsa-miR-138-1-3p, hsa-miR-657, hsa-miR-2276-5p, hsa-miR-4789-5p, hsa-miR-494-3p, hsa-miR-1237-5p, hsa-miR-3151-3p, hsa-miR-6504-3p, hsa-miR-5584-5p, hsa-miR-548an, hsa-miR-4678, hsa-miR-3689a-3p, hsa-miR-520c-3p,
hsa-miR-3133, hsa-miR-8078, hsa-miR-3976, hsa-miR-1908-5p, hsa-miR-6501-5p, hsa-miR-4430, hsa-miR-18a-5p, hsa-miR-24-3p, hsa-miR-142-5p, hsa-miR-422a, hsa-miR-519c-3p, hsa-miR-378d, hsa-miR-302c-3p, hsa-miR-3192-5p, hsa-miR-520b-3p, hsa-miR-548o-3p, hsa-let-7c-3p, hsa-miR-887-5p, hsa-miR-548aw, hsa-miR-548as-3p, hsa-miR-4499, hsa-miR-128-2-5p, hsa-miR-192-5p, hsa-miR-3177-5p, hsa-miR-30c-2-3p,
hsa-miR-548z, hsa-miR-548ai, hsa-miR-485-3p, hsa-miR-6785-5p, hsa-let-7f-2-3p, hsa-miR-5706, hsa-miR-1323, hsa-miR-6796-3p, hsa-miR-1185-1-3p, hsa-miR-539-3p, hsa-miR-4295, hsa-miR-6829-3p, hsa-miR-548c-3p, hsa-miR-3652, hsa-miR-1185-2-3p, hsa-miR-6855-3p, hsa-miR-6825-5p, hsa-miR-619-5p, hsa-miR-484, hsa-miR-3146, hsa-miR-571, hsa-miR-3613-3p, hsa-miR-2467-5p, hsa-miR-3941, hsa-miR-5006-3p,
hsa-miR-505-3p, hsa-miR-520a-3p, hsa-miR-4758-5p, hsa-miR-487a-5p, hsa-miR-6824-3p, hsa-miR-181c-5p, hsa-miR-4426, hsa-miR-96-3p, hsa-miR-6507-5p, hsa-miR-582-5p, hsa-miR-378h, hsa-miR-16-5p, hsa-miR-570-5p, hsa-miR-200c-3p, hsa-miR-4728-5p, hsa-miR-1229-3p, hsa-miR-98-3p, hsa-miR-124-3p, hsa-miR-548ba, hsa-miR-4484, hsa-miR-122-5p, hsa-miR-378i, hsa-let-7b-3p, hsa-miR-3149, hsa-miR-5581-3p,
hsa-miR-4258, hsa-miR-342-3p, hsa-miR-5698, hsa-miR-5582-3p, hsa-miR-1281, hsa-miR-6878-5p, hsa-miR-520d-3p, hsa-miR-4696, hsa-miR-548t-5p, hsa-miR-6750-5p, hsa-miR-205-5p, hsa-miR-6726-5p, hsa-miR-17-5p, hsa-miR-6787-5p, hsa-miR-155-5p, hsa-miR-4782-5p, hsa-miR-4299, hsa-miR-2114-5p, hsa-miR-221-3p, hsa-miR-6513-5p, hsa-miR-6834-3p, hsa-miR-3922-3p, hsa-miR-6883-5p, hsa-miR-4662b, hsa-miR-466,
hsa-miR-6870-3p, hsa-miR-6768-3p, hsa-miR-6081, hsa-miR-651-3p, hsa-miR-4755-5p, hsa-miR-16-2-3p, hsa-miR-3666, hsa-miR-324-3p, hsa-miR-7-5p, hsa-let-7b-5p, hsa-miR-675-3p, hsa-miR-4314, hsa-miR-6727-3p, hsa-miR-519b-3p, hsa-miR-5590-3p, hsa-miR-4485-5p, hsa-miR-338-5p, hsa-miR-548d-3p, hsa-miR-200b-3p, hsa-miR-892b, hsa-miR-1208, hsa-miR-4526, hsa-miR-4638-3p, hsa-miR-6840-5p, hsa-miR-26a-5p,
hsa-miR-1468-3p, hsa-miR-4279, hsa-miR-140-5p, hsa-miR-1909-5p, hsa-miR-1279, hsa-miR-4275, hsa-miR-519a-3p, hsa-miR-204-3p, hsa-miR-548ag, hsa-miR-6789-3p, hsa-miR-4729, hsa-miR-4423-5p, hsa-miR-5681b, hsa-miR-503-5p, hsa-miR-4300, hsa-miR-4735-5p, hsa-miR-429, hsa-miR-323b-3p, hsa-miR-548bb-3p, hsa-miR-149-3p, hsa-miR-148a-3p, hsa-miR-4759, hsa-miR-149-5p, hsa-miR-516b-5p, hsa-miR-3689c,
hsa-miR-3192-3p, hsa-miR-6760-3p, hsa-miR-6816-3p, hsa-miR-6516-3p, hsa-miR-202-5p, hsa-miR-369-3p, hsa-miR-25-3p, hsa-miR-877-3p, hsa-miR-4778-5p, hsa-miR-186-3p, hsa-miR-197-3p, hsa-miR-6747-3p, hsa-miR-1-5p, hsa-miR-4456, hsa-miR-4436b-5p, hsa-miR-5007-3p, hsa-miR-3692-3p, hsa-miR-5047, hsa-miR-4662a-5p, hsa-miR-630, hsa-miR-1238-5p, hsa-miR-365a-3p, hsa-miR-504-3p, hsa-miR-431-5p, hsa-miR-340-5p,
hsa-miR-663a, hsa-miR-4795-3p, hsa-miR-4310, hsa-miR-4427, hsa-miR-130b-3p, hsa-miR-1277-5p, hsa-miR-193a-3p, hsa-miR-590-3p, hsa-miR-5003-3p, hsa-miR-6778-3p, hsa-miR-4496, hsa-miR-497-5p, hsa-miR-195-5p, hsa-miR-4477b, hsa-miR-548x-5p, hsa-miR-32-5p, hsa-miR-4538, hsa-miR-367-3p, hsa-miR-615-3p, hsa-miR-454-5p, hsa-miR-769-3p, hsa-miR-219a-2-3p, hsa-miR-320a-3p, hsa-miR-548aj-5p, hsa-miR-6822-5p,
hsa-miR-510-3p, hsa-miR-548l, hsa-miR-302e, hsa-miR-31-5p, hsa-miR-128-3p, hsa-miR-128-1-5p, hsa-miR-144-3p, hsa-miR-548h-3p, hsa-miR-9-3p, hsa-miR-4453, hsa-miR-1299, hsa-miR-450a-1-3p, hsa-miR-186-5p, hsa-miR-3121-3p, hsa-miR-6872-3p, hsa-miR-3194-3p, hsa-miR-93-3p, hsa-miR-6836-3p, hsa-miR-6757-5p, hsa-miR-26b-5p, hsa-miR-6857-3p, hsa-miR-3135b, hsa-miR-3143, hsa-miR-219b-3p, hsa-miR-6499-3p,
hsa-miR-363-3p, hsa-miR-130a-3p, hsa-miR-548az-5p, hsa-miR-3195, hsa-miR-4439, hsa-miR-3660, hsa-miR-4446-5p, hsa-miR-323a-3p, hsa-miR-27b-5p, hsa-miR-3136-5p, hsa-miR-143-5p, hsa-miR-654-3p, hsa-miR-219b-5p, hsa-miR-8084, hsa-miR-6890-3p, hsa-miR-6736-3p, hsa-miR-4658, hsa-miR-2277-3p, hsa-miR-920, hsa-miR-2276-3p, hsa-miR-4672, hsa-miR-3176, hsa-miR-181b-5p, hsa-miR-744-3p, hsa-miR-365b-3p,
hsa-miR-6777-5p, hsa-miR-6516-5p, hsa-miR-139-3p, hsa-miR-373-3p, hsa-miR-6722-5p, hsa-miR-4438, hsa-miR-568, hsa-miR-1322, hsa-miR-767-3p, hsa-miR-206, hsa-miR-15a-5p, hsa-miR-4294, hsa-miR-302b-3p, hsa-miR-5588-3p, hsa-miR-6509-3p, hsa-let-7f-1-3p, hsa-miR-135a-3p, hsa-miR-383-3p, hsa-miR-4513, hsa-miR-3185, hsa-miR-6793-3p, hsa-miR-15b-5p, hsa-miR-374b-3p, hsa-miR-5582-5p, hsa-miR-6827-5p,
hsa-miR-548q, hsa-miR-337-3p, hsa-miR-216a-5p, hsa-miR-3913-5p, hsa-miR-218-5p, hsa-miR-2115-5p, hsa-miR-6830-3p, hsa-miR-6838-5p, hsa-miR-4274, hsa-miR-302c-5p, hsa-miR-153-5p, hsa-miR-27a-3p, hsa-let-7a-3p, hsa-miR-4522, hsa-miR-4789-3p, hsa-miR-487b-5p, hsa-miR-19a-3p, hsa-miR-8085, hsa-miR-378a-3p, hsa-miR-4646-5p, hsa-miR-589-3p, hsa-miR-7157-5p, hsa-miR-103a-3p, hsa-miR-3934-3p, hsa-miR-6791-3p,
hsa-miR-7151-3p, hsa-miR-744-5p, hsa-miR-1305, hsa-miR-19b-3p, hsa-miR-4680-3p, hsa-miR-30b-3p, hsa-miR-378c, hsa-miR-4707-3p, hsa-miR-548g-5p, hsa-miR-4668-3p, hsa-miR-548f-5p, hsa-miR-8080, hsa-miR-6731-5p, hsa-miR-34b-3p, hsa-miR-331-3p, hsa-miR-7153-3p, hsa-miR-4803, hsa-miR-5689, hsa-miR-6788-5p, hsa-miR-5001-3p, hsa-miR-424-5p, hsa-miR-92b-3p, hsa-miR-372-3p
